Phenotype: Talipes equinovalgus
Species: Homo sapiens
Database: Human Phenotype Ontology gene annotations
Description: A deformity of foot and ankle in which the foot is bent down and outwards.
Identifier: HP:0001772
Parent terms: is a Talipes

Genes with this phenotype in their diseases (14):
- OTUD5 (OTU deubiquitinase 5): multiple congenital anomalies-neurodevelopmental syndrome, X-linked (OMIM:301056, 1/10)
- ATAD3A (ATPase family AAA domain containing 3A): Harel-Yoon syndrome (OMIM:617183, 1/8)
- TTI1 (TELO2 interacting protein 1): neurodevelopmental disorder with microcephaly and movement abnormalities (OMIM:620445, 1/10)
- CHST3 (carbohydrate sulfotransferase 3): Larsen-like syndrome, B3GAT3 type (OMIM:245600)
- B3GAT3 (beta-1,3-glucuronyltransferase 3): Larsen-like syndrome, B3GAT3 type (OMIM:245600)
- CLTCL1 (clathrin heavy chain like 1): Congenital insensitivity to pain with severe intellectual disability (ORPHA:453510, occasional)
- LMX1B (LIM homeobox transcription factor 1 beta): Nail-patella syndrome (ORPHA:2614, occasional)
- FLNB (filamin B): Larsen syndrome (OMIM:150250)
- ABHD16A (abhydrolase domain containing 16A, phospholipase): spastic paraplegia 86, autosomal recessive (OMIM:619735, 1/4)
- PTRH2 (peptidyl-tRNA hydrolase 2): Infantile multisystem neurologic-endocrine-pancreatic disease (ORPHA:456312, occasional)
- GDF5 (growth differentiation factor 5): fibular hypoplasia and complex brachydactyly (OMIM:228900, frequent); brachydactyly type C (OMIM:113100, occasional)
- ESCO2 (establishment of sister chromatid cohesion N-acetyltransferase 2): Roberts-SC phocomelia syndrome (OMIM:268300)
- B4GALT7 (beta-1,4-galactosyltransferase 7): Ehlers-Danlos syndrome, spondylodysplastic type, 1 (OMIM:130070, occasional)
- TNNT3 (troponin T3, fast skeletal type): arthrogryposis, distal, type 2B2 (OMIM:618435)
